# NADP+ nucleosidase activity

Organism: Mus musculus
Source: Gene Ontology annotations
Aspect: molecular function
Evidence codes: IEA electronic annotation; ISO sequence orthology; ISS sequence or structural similarity

Catalysis of the reaction: NADP+ + H2O = ADP-D-ribose 2'-phosphate + nicotinamide + H+.

Genes annotated directly (1):
- Sarm1 (sterile alpha and HEAT/Armadillo motif containing 1): enables, ISS; IEA; ISO

Identifier: GO:0050135
Synonyms: NADP nucleosidase activity; NADP(+) nucleosidase activity
Parent terms: is a hydrolase activity, hydrolyzing N-glycosyl compounds
